Organism: Homo sapiens
Source: miEAA, miRPathDB GO Biological process mature

microRNAs (1):
- hsa-miR-4782-3p

microRNA set: tRNA 5'-end processing
